Central memory CD8+ T cell, Liver
Homo sapiens, CellMarker 2.0

Cell Ontology: CL:0000907
Papers: Single-cell RNA sequencing reveals the heterogeneity of liver-resident immune cells in human. Cell discovery 2020 (PMID 32351704)
Tissue: Liver
Condition: normal

Marker genes (10):
- CCR7 (C-C motif chemokine receptor 7): experiment (PMID 32351704)
- LEF1 (lymphoid enhancer binding factor 1): experiment (PMID 32351704)
- MAL (mal, T cell differentiation protein (MAL blood group)): experiment (PMID 32351704)
- MYC (MYC proto-oncogene, bHLH transcription factor): experiment (PMID 32351704)
- NOSIP (nitric oxide synthase interacting protein): experiment (PMID 32351704)
- RCAN3 (regulator of calcineurin 3): experiment (PMID 32351704)
- SELL (selectin L): experiment (PMID 32351704)
- SOCS3 (suppressor of cytokine signaling 3): experiment (PMID 32351704)
- TCF7 (transcription factor 7): experiment (PMID 32351704)
- TSHZ2 (teashirt zinc finger homeobox 2): experiment (PMID 32351704)
